Set: Sarcoglycanopathies
Species: Homo sapiens
Database: Enrichr library DisGeNET
Set type: genes associated with a disease
Resource: https://www.disgenet.org

Genes (10):
- ANO5 (anoctamin 5)
- CAPN3 (calpain 3)
- DAG1 (dystroglycan 1)
- DMD (dystrophin)
- FKRP (fukutin related protein)
- LMNA (lamin A/C)
- SGCA (sarcoglycan alpha)
- SGCB (sarcoglycan beta)
- SGCD (sarcoglycan delta)
- SGCG (sarcoglycan gamma)
